Organism: Drosophila melanogaster
Source: Alliance of Genome Resources curated wild-type expression

Genes expressed here (3):
- DIP-beta (Dpr-interacting protein beta): (adult stage, in situ reporter) PMID:30467080
- DIP-gamma (Dpr-interacting protein gamma): (adult stage, in situ reporter) PMID:30467080
- kn (knot): (adult stage, in situ reporter) PMID:31939737; (adult stage, in situ reporter) PMID:29909983

Structure: transmedullary Y neuron TmY14
Transmedullary Y wide-field neuron that terminates in the lobula and lobula plate (Takemura et al., 2013). It displays fine arborizations in medulla layers M3-M5 and M8-M10 (Takemura et al., 2013). Some of these cells have an axon that projects to the central brain, an unusual feature in TmY neurons (Takemura et al., 2013; Shinomiya et al., 2019; Matsliah et al., 2024), but this axon has very few synapses (Matsliah et al., 2024). It is glutamatergic (Konstantinides et al., 2022).
Identifier: FBbt:00111286
Synonyms: TmY14
Parent terms: is a transmedullary Y neuron; is a Notch OFF hemilineage secondary neuron; is a adult glutamatergic neuron; is a optic lobe wide-field columnar neuron
